MIR4500HG (Homo sapiens): relations recorded in curated interaction databases

MIR4500HG interacts with DDX39A (BioGRID) [PMID 32393512].